# Short stature (part 1 of 5)

Organism: Homo sapiens
Source: Human Phenotype Ontology gene annotations

A height below that which is expected according to age and gender norms. Although there is no universally accepted definition of short stature, many refer to "short stature" as height more than 2 standard deviations below the mean for age and gender (or below the 3rd percentile for age and gender dependent norms).

Genes with this phenotype in their diseases (1378):
- CUL7: 3M syndrome 1 (OMIM:273750, 1/1); 3M syndrome (ORPHA:2616, very frequent)
- DYNC1I2: neurodevelopmental disorder with microcephaly and structural brain anomalies (OMIM:618492)
- SNHG14: Prader-Willi syndrome (OMIM:176270, very frequent)
- TGM1: Congenital ichthyosiform erythroderma (ORPHA:79394, occasional)
- ABCD1: Hirschsprung disease (ORPHA:388, occasional)
- ATP8A2 (ATPase phospholipid transporting 8A2): Dysequilibrium syndrome (ORPHA:1766, frequent)
- SOX2: Septo-optic dysplasia spectrum (ORPHA:3157, frequent); anophthalmia/microphthalmia-esophageal atresia syndrome (OMIM:206900, 1/9)
- DDX3X: Toriello-Carey syndrome (ORPHA:3338, frequent)
- INTU: orofaciodigital syndrome 17 (OMIM:617926, 1/1)
- CLPP: Perrault syndrome 3 (OMIM:614129, 3/10)
- ZC4H2: Wieacker-Wolff syndrome (OMIM:314580); Wieacker-Wolff syndrome, female-restricted (OMIM:301041)
- JMJD1C (jumonji domain containing 1C): 22q11.2 deletion syndrome (ORPHA:567, frequent)
- TTC8: Bardet-Biedl syndrome (ORPHA:110, frequent)
- SMARCE1: Coffin-Siris syndrome 5 (OMIM:616938)
- CAV1 (caveolin 1): congenital generalized lipodystrophy type 3 (OMIM:612526)
- WRAP53: Dyskeratosis congenita (ORPHA:1775, frequent)
- SCN4A: Myotonia permanens (ORPHA:99735, occasional)
- TRAK1: Non-specific early-onset epileptic encephalopathy (ORPHA:442835, occasional)
- YME1L1: optic atrophy 11 (OMIM:617302, 3/4)
- USB1 (U6 snRNA biogenesis phosphodiesterase 1): poikiloderma with neutropenia (OMIM:604173, 4/6); Dyskeratosis congenita (ORPHA:1775, frequent)
- SLC35C1 (solute carrier family 35 member C1): leukocyte adhesion deficiency type II (OMIM:266265, 2/2); Leukocyte adhesion deficiency type II (ORPHA:99843, very frequent)
- TERT: Hoyeraal-Hreidarsson syndrome (ORPHA:3322, very frequent); dyskeratosis congenita, autosomal dominant 2 (OMIM:613989, 1/6); Dyskeratosis congenita (ORPHA:1775, frequent)
- ALPL: childhood hypophosphatasia (OMIM:241510)
- ATR: Seckel syndrome (ORPHA:808, very frequent)
- KMT2A: Wiedemann-Steiner syndrome (ORPHA:319182, occasional); Wiedemann-Steiner syndrome (OMIM:605130, 5/5)
- TTI1: neurodevelopmental disorder with microcephaly and movement abnormalities (OMIM:620445, 8/11)
- KDSR: Erythrokeratodermia variabilis (ORPHA:317, very frequent)
- SETD2: Luscan-Lumish syndrome (OMIM:616831)
- DKC1: Hoyeraal-Hreidarsson syndrome (ORPHA:3322, very frequent); dyskeratosis congenita, X-linked (OMIM:305000); Dyskeratosis congenita (ORPHA:1775, frequent)
- ECE1: Hirschsprung disease (ORPHA:388, occasional)
- NUP37: Autosomal recessive primary microcephaly (ORPHA:2512, very frequent)
- IRS4: hypothyroidism, congenital, nongoitrous, 9 (OMIM:301035)
- MRPS22: 46,XX gonadal dysgenesis (ORPHA:243, occasional)
- BRCC3: Moyamoya angiopathy-short stature-facial dysmorphism-hypergonadotropic hypogonadism syndrome (ORPHA:280679, frequent)
- ARSL: X-linked chondrodysplasia punctata 1 (OMIM:302950)
- BRAF (B-Raf proto-oncogene, serine/threonine kinase): Noonan syndrome (ORPHA:648, very frequent); Noonan syndrome with multiple lentigines (ORPHA:500, frequent); LEOPARD syndrome 3 (OMIM:613707, 1/1); 4 more
- VPS35L: 3C syndrome (ORPHA:7, frequent)
- MT-RNR1: MERRF (ORPHA:551, frequent)
- GRIN2D: Non-specific early-onset epileptic encephalopathy (ORPHA:442835, occasional)
- PLAAT3: lipodystrophy, familial partial, type 9 (OMIM:620683, 4/7)
- COL5A1: Ehlers-Danlos syndrome, classic type, 1 (OMIM:130000)
- STAG1: STAG1-related intellectual disability-facial dysmorphism-gastroesophageal reflux syndrome (ORPHA:502434, occasional)
- BRCA1: Fanconi anemia (ORPHA:84, very frequent); Fanconi anemia, complementation group S (OMIM:617883, 1/1)
- TNNT3: Sheldon-Hall syndrome (ORPHA:1147, frequent)
- BNC1: 46,XX gonadal dysgenesis (ORPHA:243, occasional)
- SLC37A4 (solute carrier family 37 member 4): glycogen storage disease Ib (OMIM:232220); Glycogen storage disease due to glucose-6-phosphatase deficiency type Ib (ORPHA:79259, very frequent)
- MYH3: Freeman-Sheldon syndrome (ORPHA:2053, frequent); Sheldon-Hall syndrome (ORPHA:1147, frequent); Autosomal recessive multiple pterygium syndrome (ORPHA:2990, frequent); 2 more
- CLMP: Congenital short bowel syndrome (ORPHA:2301, frequent)
- PLP1: Pelizaeus-Merzbacher disease, connatal form (ORPHA:280210, occasional); Pelizaeus-Merzbacher spectrum disorder (OMIM:312080, frequent)
- PDE4D: Acrodysostosis (ORPHA:950, very frequent)
- KCNA4: microcephaly, cataracts, impaired intellectual development, and dystonia with abnormal striatum (OMIM:618284, 4/4)
- RFWD3: Fanconi anemia (ORPHA:84, very frequent)
- CDC42BPB (CDC42 binding protein kinase beta): Chilton-Okur-Chung neurodevelopmental syndrome (OMIM:619841, 2/14)
- GTF2I: Williams syndrome (ORPHA:904, very frequent)
- BMPR1A: Juvenile polyposis of infancy (ORPHA:79076, occasional)
- CASP8: autoimmune lymphoproliferative syndrome type 2B (OMIM:607271, 2/2)
- PEX3 (peroxisomal biogenesis factor 3): Infantile Refsum disease (ORPHA:772, very frequent); Neonatal adrenoleukodystrophy (ORPHA:44, very frequent); Zellweger syndrome (ORPHA:912, very frequent)
- EDN3: Hirschsprung disease (ORPHA:388, occasional)
- TRAIP: Seckel syndrome (ORPHA:808, very frequent); Seckel syndrome 9 (OMIM:616777, 3/3)
- ACER3: alkaline ceramidase 3 deficiency (OMIM:617762, 2/2)
- EMG1: Bowen-Conradi syndrome (ORPHA:1270, very frequent)
- LHX4: short stature-pituitary and cerebellar defects-small sella turcica syndrome (OMIM:262700); Pituitary stalk interruption syndrome (ORPHA:95496, very frequent)
- SRP54: neutropenia, severe congenital, 8, autosomal dominant (OMIM:618752, 2/3); Shwachman-Diamond syndrome 1 (OMIM:260400)
- WDR35: cranioectodermal dysplasia 2 (OMIM:613610); short-rib thoracic dysplasia 7 with or without polydactyly (OMIM:614091)
- TBX2: vertebral anomalies and variable endocrine and T-cell dysfunction (OMIM:618223, 2/4)
- PREPL: myasthenic syndrome, congenital, 22 (OMIM:616224)
- SKI: 1p36 deletion syndrome (ORPHA:1606, occasional)
- NSDHL: CHILD syndrome (OMIM:308050, occasional)
- NFE2L2: immunodeficiency, developmental delay, and hypohomocysteinemia (OMIM:617744, 2/3)
- VAC14 (VAC14 component of PIKFYVE complex): Yunis-Varon syndrome (ORPHA:3472, frequent)
- TBX1: 22q11.2 deletion syndrome (ORPHA:567, frequent); velocardiofacial syndrome (OMIM:192430, 24/38); DiGeorge syndrome (OMIM:188400, 16/78)
- GHR: Short stature due to partial GHR deficiency (ORPHA:314802, very frequent); short stature due to partial GHR deficiency (OMIM:604271, 4/4)
- NSUN2: intellectual developmental disorder, autosomal recessive 5 (OMIM:611091, 8/12)
- TNFRSF11A: Juvenile Paget disease (ORPHA:2801, very frequent); Dysosteosclerosis (ORPHA:1782, very frequent)
- SLC25A24: Progeroid syndrome, Petty type (ORPHA:2963, very frequent); Gorlin-Chaudhry-Moss syndrome (ORPHA:2095, very frequent); Fontaine progeroid syndrome (OMIM:612289, 4/5)
- PRKCZ: 1p36 deletion syndrome (ORPHA:1606, occasional)
- RNU4-2: neurodevelopmental disorder with hypotonia, brain anomalies, distinctive facies, and absent language (OMIM:620851, 38/50)
- MKS1: Bardet-Biedl syndrome (ORPHA:110, frequent)
- RAB18: Micro syndrome (ORPHA:2510, very frequent)
- TTI2: intellectual developmental disorder, autosomal recessive 39 (OMIM:615541, 3/3); Severe intellectual disability-short stature-behavioral abnormalities-facial dysmorphism syndrome (ORPHA:391307, frequent)
- RSPRY1: Progressive spondyloepimetaphyseal dysplasia-short stature-short fourth metatarsals-intellectual disability syndrome (ORPHA:457395, very frequent); progressive spondyloepimetaphyseal dysplasia-short stature-short fourth metatarsals-intellectual disability syndrome (OMIM:616723, 5/5)
- MCM9: 46,XX ovarian dysgenesis-short stature syndrome (OMIM:616185, 4/4)
- IFT56 (intraflagellar transport 56): biliary, renal, neurologic, and skeletal syndrome (OMIM:619534, 1/6)
- NEK8: polycystic kidney disease 8 (OMIM:620903, 2/19)
- IDUA: Hurler syndrome (OMIM:607014); Hurler-Scheie syndrome (OMIM:607015); Hurler syndrome (ORPHA:93473, frequent); 1 more
- STS: Syndromic recessive X-linked ichthyosis (ORPHA:281090, occasional)
- COG4: microcephalic osteodysplastic dysplasia, Saul-Wilson type (OMIM:618150, 14/14); Microcephalic osteodysplastic dysplasia, Saul-Wilson type (ORPHA:85172, very frequent)
- ITCH: syndromic multisystem autoimmune disease due to ITCH deficiency (OMIM:613385, 2/2)
- CACNA1A: Non-specific early-onset epileptic encephalopathy (ORPHA:442835, occasional)
- FBXL3: intellectual disability, short stature, facial anomalies, and joint dislocations (OMIM:606220, 2/8)
- RPL15: Diamond-Blackfan anemia (ORPHA:124, occasional)
- CPAP: Seckel syndrome (ORPHA:808, very frequent); Autosomal recessive primary microcephaly (ORPHA:2512, very frequent)
- BMP15: 46,XX gonadal dysgenesis (ORPHA:243, occasional)
- TUBGCP4: Autosomal recessive chorioretinopathy-microcephaly syndrome (ORPHA:2518, frequent)
- SEPTIN9: amyotrophic neuralgia (OMIM:162100); Neuralgic amyotrophy (ORPHA:2901, occasional)
- CASZ1: 1p36 deletion syndrome (ORPHA:1606, occasional)
- MAPRE2: skin creases, congenital symmetric circumferential, 2 (OMIM:616734, 1/4); Multiple benign circumferential skin creases on limbs (ORPHA:2505, occasional)
- AMER1 (APC membrane recruitment protein 1): osteopathia striata with cranial sclerosis (OMIM:300373)
- SNRPB: Cerebrocostomandibular syndrome (ORPHA:1393, frequent)
- HEATR3: Diamond-Blackfan anemia 21 (OMIM:620072, 3/6); Diamond-Blackfan anemia (ORPHA:124, occasional)
- AFG2A (AAA ATPase AFG2A): microcephaly-intellectual disability-sensorineural hearing loss-epilepsy-abnormal muscle tone syndrome (OMIM:616577, 2/14)
- GSC: short stature-auditory canal atresia-mandibular hypoplasia-skeletal anomalies syndrome (OMIM:602471, 4/4)
- DISP1 (dispatched RND transporter family member 1): Semilobar holoprosencephaly (ORPHA:220386, very frequent); Microform holoprosencephaly (ORPHA:280200, frequent); Midline interhemispheric variant of holoprosencephaly (ORPHA:93926, very frequent); 2 more
- INTS1: neurodevelopmental disorder with cataracts, poor growth, and dysmorphic facies (OMIM:618571, 3/3)
- TRAPPC11 (trafficking protein particle complex subunit 11): autosomal recessive limb-girdle muscular dystrophy type R18 (OMIM:615356); Triple A syndrome (ORPHA:869, frequent)
- ORC4 (origin recognition complex subunit 4): Meier-Gorlin syndrome 2 (OMIM:613800, 3/3)
- SLC26A2: Diastrophic dysplasia (ORPHA:628, very frequent); multiple epiphyseal dysplasia type 4 (OMIM:226900)
- MRAS: Noonan syndrome (ORPHA:648, very frequent); Noonan syndrome 11 (OMIM:618499, 2/3)
- PKP1: Ectodermal dysplasia-skin fragility syndrome (ORPHA:158668, occasional)
- LAGE3: Galloway-Mowat syndrome (ORPHA:2065, frequent); Galloway-Mowat syndrome 2, X-linked (OMIM:301006, 2/3)
- TAF6: Alazami-Yuan syndrome (OMIM:617126, 1/4)
- CTBP1: Wolf-Hirschhorn syndrome (OMIM:194190, frequent)
- DNM1 (dynamin 1): Non-specific early-onset epileptic encephalopathy (ORPHA:442835, occasional)
- GABRB2: Non-specific early-onset epileptic encephalopathy (ORPHA:442835, occasional)
- SLC6A8: creatine transporter deficiency (OMIM:300352); X-linked creatine transporter deficiency (ORPHA:52503, frequent)
- HBA2: Alpha-thalassemia-intellectual disability syndrome linked to chromosome 16 (ORPHA:98791, frequent)
- KCNMA1: Idiopathic Generalized Epilepsy 16 (OMIM:618596, 1/2)
- KCNJ1: Bartter disease type 2 (OMIM:241200)
- CHRNG: Autosomal recessive multiple pterygium syndrome (ORPHA:2990, frequent); autosomal recessive multiple pterygium syndrome (OMIM:265000, 10/12)
- THOC2 (THO complex subunit 2): intellectual developmental disorder, X-linked, syndromic, Kumar type (OMIM:300957, 20/38); X-linked intellectual disability-short stature-overweight syndrome (ORPHA:457240, frequent)
- PTH1R: Eiken syndrome (OMIM:600002, 1/1); Eiken syndrome (ORPHA:79106, frequent)
- GAS1: Semilobar holoprosencephaly (ORPHA:220386, very frequent); Microform holoprosencephaly (ORPHA:280200, frequent); Midline interhemispheric variant of holoprosencephaly (ORPHA:93926, very frequent); 2 more
- H4C5: Tessadori-Van Haaften neurodevelopmental syndrome 3 (OMIM:619950, 1/17)
- DYRK1A (dual specificity tyrosine phosphorylation regulated kinase 1A): DYRK1A-related intellectual disability syndrome due to 21q22.13q22.2 microdeletion (ORPHA:268261, frequent); DYRK1A-related intellectual disability syndrome (OMIM:614104, 4/6)
- DNAJC3: juvenile-onset diabetes mellitus-central and peripheral neurodegeneration syndrome (OMIM:616192, 4/5); Juvenile-onset diabetes mellitus-central and peripheral neurodegeneration syndrome (ORPHA:445062, frequent)
- MYSM1: Congenital progressive bone marrow failure-B-cell immunodeficiency-skeletal dysplasia syndrome (ORPHA:508542, frequent); bone marrow failure syndrome 4 (OMIM:618116)
- LTBP2: Weill-Marchesani syndrome 3 (OMIM:614819, 10/12); Weill-Marchesani syndrome (ORPHA:3449, very frequent)
- SBDS: Shwachman-Diamond syndrome (ORPHA:811, frequent); Shwachman-Diamond syndrome 1 (OMIM:260400)
- RFT1: RFT1-CDG (ORPHA:244310, frequent); RFT1-congenital disorder of glycosylation (OMIM:612015)
- HCCS: linear skin defects with multiple congenital anomalies 1 (OMIM:309801, 3/9)
- RPL27: Diamond-Blackfan anemia (ORPHA:124, occasional)
- AIFM1: spondyloepimetaphyseal dysplasia, Bieganski type (OMIM:300232, 7/7)
- FANCC: Fanconi anemia (ORPHA:84, very frequent); Fanconi anemia complementation group C (OMIM:227645, 3/4)
- ECEL1: distal arthrogryposis type 5D (OMIM:615065)
- SPOUT1: neurodevelopmental disorder with poor growth, seizures, and brain abnormalities (OMIM:621154, 15/18)
- FARSB: Rajab interstitial lung disease with brain calcifications 1 (OMIM:613658, 8/8)
- CASK: syndromic X-linked intellectual disability Najm type (OMIM:300749, 3/5)
- MGP: Keutel syndrome (ORPHA:85202, occasional)
- DALRD3: Non-specific early-onset epileptic encephalopathy (ORPHA:442835, occasional)
- SLC7A7: lysinuric protein intolerance (OMIM:222700)
- FGF8: Semilobar holoprosencephaly (ORPHA:220386, very frequent); Microform holoprosencephaly (ORPHA:280200, frequent); Midline interhemispheric variant of holoprosencephaly (ORPHA:93926, very frequent); 2 more
- POGZ: intellectual disability-microcephaly-strabismus-behavioral abnormalities syndrome (OMIM:616364, 10/47); White-Sutton syndrome (ORPHA:468678, frequent)
- RPL5: Diamond-Blackfan anemia (ORPHA:124, occasional)
- UBR7: Li-Campeau syndrome (OMIM:619189, 5/7)
- FXR1: myopathy, congenital, with respiratory insufficiency and bone fractures (OMIM:618822, 1/3)
- TUBB: Multiple benign circumferential skin creases on limbs (ORPHA:2505, occasional)
- RLIM: intellectual disability, X-linked 61 (OMIM:300978)
- GP1BB: 22q11.2 deletion syndrome (ORPHA:567, frequent)
- IFT57 (intraflagellar transport 57): orofaciodigital syndrome 18 (OMIM:617927)
- CDKN1C: Intrauterine growth restriction-short stature-early adult-onset diabetes syndrome (ORPHA:436144, very frequent)
- UBE2T: Fanconi anemia (ORPHA:84, very frequent); Fanconi anemia complementation group T (OMIM:616435, 1/2)
- BORCS8: neurodegeneration, infantile-onset, with optic atrophy and brain abnormalities (OMIM:620987, 4/5)
- DHCR7: Smith-Lemli-Opitz syndrome (ORPHA:818, very frequent); Smith-Lemli-Opitz syndrome (OMIM:270400)
- IGF1: Growth delay due to insulin-like growth factor type 1 deficiency (ORPHA:73272, very frequent); growth delay due to insulin-like growth factor type 1 deficiency (OMIM:608747, 1/1)
- PSMD12 (proteasome 26S subunit, non-ATPase 12): Stankiewicz-Isidor syndrome (OMIM:617516, 2/6)
- CEP135: Autosomal recessive primary microcephaly (ORPHA:2512, very frequent)
- HNRNPH2 (heterogeneous nuclear ribonucleoprotein H2): intellectual developmental disorder, X-linked, syndromic, Bain type (OMIM:300986, 2/6)
- KCNJ10: EAST syndrome (OMIM:612780, occasional)
- STT3A: congenital disorder of glycosylation, type Iw, autosomal dominant (OMIM:619714, 3/16)
- RPS29: Diamond-Blackfan anemia (ORPHA:124, occasional)
- MBD5: intellectual developmental disorder, autosomal dominant 1 (OMIM:156200); 2q23.1 microdeletion syndrome (ORPHA:228402, frequent)
- CACNA1B: Non-specific early-onset epileptic encephalopathy (ORPHA:442835, occasional)
- LEMD3: 12q14 microdeletion syndrome (ORPHA:94063, very frequent)
- AHSG: Alopecia-intellectual disability syndrome (ORPHA:2850, frequent)
- DYNLT2B: short-rib thoracic dysplasia 17 with or without polydactyly (OMIM:617405, 4/7)
- CREB3L1: osteogenesis imperfecta type 16 (OMIM:616229, 1/1)
- TFAP2A (transcription factor AP-2 alpha): Branchio-oculo-facial syndrome (ORPHA:1297, frequent)
- CAMK2G: intellectual developmental disorder 59 (OMIM:618522, 1/1)
- HDAC6: X-linked dominant chondrodysplasia, Chassaing-Lacombe type (OMIM:300863); X-linked dominant chondrodysplasia, Chassaing-Lacombe type (ORPHA:163966, very frequent)
- HNRNPA1: Inclusion body myopathy with Paget disease of bone and frontotemporal dementia (ORPHA:52430, frequent)
- PTPN22 (protein tyrosine phosphatase non-receptor type 22): Vogt-Koyanagi-Harada disease (ORPHA:3437, frequent)
- FGFRL1: Wolf-Hirschhorn syndrome (OMIM:194190, frequent)
- IFT43: cranioectodermal dysplasia 3 (OMIM:614099, 2/2)
- WT1: WAGR syndrome (ORPHA:893, frequent)
- ADARB1: neurodevelopmental disorder with hypotonia, microcephaly, and seizures (OMIM:618862, 2/4)
- CHSY1: Temtamy preaxial brachydactyly syndrome (ORPHA:363417, occasional)
- SOST: craniodiaphyseal dysplasia, autosomal dominant (OMIM:122860); Craniodiaphyseal dysplasia (ORPHA:1513, very frequent)
- CA2: Osteopetrosis with renal tubular acidosis (ORPHA:2785, frequent); autosomal recessive osteopetrosis 3 (OMIM:259730)
- MTX2: mandibuloacral dysplasia progeroid syndrome (OMIM:619127, 6/6)
- CHD4: Sifrim-Hitz-Weiss syndrome (OMIM:617159, 1/5)
- BBS12: Bardet-Biedl syndrome (ORPHA:110, frequent)
- COMT: 22q11.2 deletion syndrome (ORPHA:567, frequent)
- KMT2B: Dystonia 28 (ORPHA:589618, frequent); dystonia 28, childhood-onset (OMIM:617284, 3/6)
- RPL8: Diamond-Blackfan anemia (ORPHA:124, occasional)
- NDC1: neurodevelopmental disorder with achalasia, polyneuropathy, and alacrima (OMIM:621328, 1/5)
- MTHFS: neurodevelopmental disorder with microcephaly, epilepsy, and hypomyelination (OMIM:618367, 2/2)
- CUL4B: X-linked intellectual disability, Cabezas type (ORPHA:85293, frequent); intellectual developmental disorder, X-linked, syndromic, Cabezas type (OMIM:300354)
- FGF12: Non-specific early-onset epileptic encephalopathy (ORPHA:442835, occasional)
- MADD: deeah syndrome (OMIM:619004, 14/14)
- MEIS2: cardiac malformation, cleft lip/palate, microcephaly, and digital anomalies (OMIM:600987); Cleft palate-congenital heart defect-intellectual disability syndrome due to 15q14 microdeletion (ORPHA:261190, very frequent)
- RAI1: Potocki-Lupski syndrome (OMIM:610883); Smith-Magenis syndrome (ORPHA:819, frequent); 17p11.2 microduplication syndrome (ORPHA:1713, occasional); 1 more
- TACO1: mitochondrial complex IV deficiency, nuclear type 8 (OMIM:619052, 1/5)
- ALOX12B: Congenital ichthyosiform erythroderma (ORPHA:79394, occasional)
- DPYSL5: Ritscher-Schinzel syndrome 4 (OMIM:619435, 3/8); 3C syndrome (ORPHA:7, frequent)
- CCDC22: 3C syndrome (ORPHA:7, frequent)
- KIF14: Autosomal recessive primary microcephaly (ORPHA:2512, very frequent); microcephaly 20, primary, autosomal recessive (OMIM:617914, very rare)
- BUB1: Mosaic variegated aneuploidy syndrome (ORPHA:1052, very frequent)
- SLC39A8: SLC39A8-CDG (ORPHA:468699, frequent); SLC39A8-CDG (OMIM:616721, 3/8)
- HAAO (3-hydroxyanthranilate 3,4-dioxygenase): vertebral, cardiac, renal, and limb defects syndrome 1 (OMIM:617660, 1/2)
- SALL1: Townes-Brocks syndrome (ORPHA:857, occasional)
- POLD1: immunodeficiency 120 (OMIM:620836, 1/1)
- PAICS: PHOSPHORIBOSYLAMINOIMIDAZOLE CARBOXYLASE DEFICIENCY (OMIM:619859, 1/2)
- PYGL: Glycogen storage disease due to liver glycogen phosphorylase deficiency (ORPHA:369, occasional)
- TOP3A (DNA topoisomerase III alpha): microcephaly, growth restriction, and increased sister chromatid exchange 2 (OMIM:618097, 10/10)
- BRF1: cerebellar-facial-dental syndrome (OMIM:616202, 6/6)
- AARS1: Non-specific early-onset epileptic encephalopathy (ORPHA:442835, occasional); developmental and epileptic encephalopathy, 29 (OMIM:616339, 2/3)
- ERI1: spondyloepimetaphyseal dysplasia, Guo-Campeau type (OMIM:620663, 4/4)
- RFC4: Morimoto-Ryu-Malicdan neuromuscular syndrome (OMIM:621010, 5/9)
- GON4L: Li-Takada-Miyake syndrome (OMIM:621212, 3/3)
- CDC45: Meier-Gorlin syndrome 7 (OMIM:617063, 10/13)
- TPM2: arthrogryposis, distal, type 1A (OMIM:108120); Sheldon-Hall syndrome (ORPHA:1147, frequent)
- NUP107: Galloway-Mowat syndrome 7 (OMIM:618348, very rare); 46,XX gonadal dysgenesis (ORPHA:243, occasional); Galloway-Mowat syndrome (ORPHA:2065, frequent)
- SETD1A: neurodevelopmental disorder with speech impairment and dysmorphic facies (OMIM:619056, 3/15)
- PSMC3: Ebstein-Bezieau neurodevelopmental syndrome (OMIM:621539, 3/18)
- VCP (valosin containing protein): Inclusion body myopathy with Paget disease of bone and frontotemporal dementia (ORPHA:52430, frequent)
- WHCR: Wolf-Hirschhorn syndrome (OMIM:194190, frequent)
- FZD2: Autosomal dominant Robinow syndrome (ORPHA:3107, frequent)
- MT-ATP8: Isolated ATP synthase deficiency (ORPHA:254913, occasional); Kearns-Sayre syndrome (ORPHA:480, occasional)
- GABBR2: Non-specific early-onset epileptic encephalopathy (ORPHA:442835, occasional)
- METTL5: Autosomal recessive primary microcephaly (ORPHA:2512, very frequent)
- BGN: Meester-Loeys syndrome (OMIM:300989, 5/11)
- HUWE1: intellectual developmental disorder, X-linked, syndromic, Turner type (OMIM:309590)
- YWHAZ: Popov-Chang syndrome (OMIM:618428, 2/5)
- GPD1: transient infantile hypertriglyceridemia and hepatosteatosis (OMIM:614480, 4/10)
- DLK1: Kagami-Ogata syndrome due to paternal uniparental disomy of chromosome 14 (ORPHA:96334, occasional); Temple syndrome due to maternal uniparental disomy of chromosome 14 (ORPHA:96184, frequent)
- WBP11: vertebral, cardiac, tracheoesophageal, renal, and limb defects (OMIM:619227, 3/11)
- TPRKB: Galloway-Mowat syndrome (ORPHA:2065, frequent)
- RACGAP1: Congenital dyserythropoietic anemia type III (ORPHA:98870, very rare)
- KIF15: 21q22.11q22.12 microdeletion syndrome (ORPHA:261323, frequent)
- PGM1: PGM1-congenital disorder of glycosylation (OMIM:614921, 15/19)
- AQP2: Arginine vasopressin resistance (ORPHA:223, occasional); diabetes insipidus, nephrogenic, autosomal (OMIM:125800)
- CDK4: primary autosomal recessive microcephaly 31 (OMIM:621507, 5/5)
- MDM2: lessel-kubisch syndrome (OMIM:618681, 1/1)
- DVL3: autosomal dominant Robinow syndrome 3 (OMIM:616894, 4/4); Autosomal dominant Robinow syndrome (ORPHA:3107, frequent)
- SMOC1: Microphthalmia with limb anomalies (ORPHA:1106, frequent)
- UNC13A: neurodevelopmental disorder with hypotonia, epilepsy, and absent speech (OMIM:621455, 3/5)
- LSS: Alopecia-intellectual disability syndrome (ORPHA:2850, frequent)
- POLE: facial dysmorphism-immunodeficiency-livedo-short stature syndrome (OMIM:615139, 12/13)
- CDT1: Meier-Gorlin syndrome 4 (OMIM:613804, 5/7)
- ALOXE3: Congenital ichthyosiform erythroderma (ORPHA:79394, occasional)
- LHX3: non-acquired combined pituitary hormone deficiency with spine abnormalities (OMIM:221750); Non-acquired combined pituitary hormone deficiency-sensorineural hearing loss-spine abnormalities syndrome (ORPHA:231720, very frequent)
- BPNT2: chondrodysplasia with joint dislocations, gPAPP type (OMIM:614078, 4/8)
- RTEL1: Hoyeraal-Hreidarsson syndrome (ORPHA:3322, very frequent); Dyskeratosis congenita (ORPHA:1775, frequent)
- NSD1: 5q35 microduplication syndrome (ORPHA:228415, very frequent)
- CYFIP2: Non-specific early-onset epileptic encephalopathy (ORPHA:442835, occasional)
- FBXL4: mitochondrial DNA depletion syndrome 13 (OMIM:615471, 27/53)
- RPS20: Diamond-Blackfan anemia (ORPHA:124, occasional)
- HACE1: Spastic paraplegia-severe developmental delay-epilepsy syndrome (ORPHA:464282, occasional); spastic paraplegia-severe developmental delay-epilepsy syndrome (OMIM:616756, occasional)
- ATP5F1E: Isolated ATP synthase deficiency (ORPHA:254913, occasional)
- GABRG2: Non-specific early-onset epileptic encephalopathy (ORPHA:442835, occasional)
- ASXL1: Bohring-Opitz syndrome (ORPHA:97297, frequent); Bohring-Opitz syndrome (OMIM:605039)
- TOGARAM1: Joubert syndrome 37 (OMIM:619185, 1/5)
- KYNU: vertebral, cardiac, renal, and limb defects syndrome 2 (OMIM:617661, 1/2)
- XPC: Xeroderma pigmentosum (ORPHA:910, occasional)
- IFT172: short-rib thoracic dysplasia 10 with or without polydactyly (OMIM:615630); Bardet-Biedl syndrome (ORPHA:110, frequent); Jeune syndrome (ORPHA:474, occasional)
- RINT1: infantile liver failure syndrome 3 (OMIM:618641)
- POLR3GL: short stature, oligodontia, dysmorphic facies, and motor delay (OMIM:619234, 1/3)
- BTK: X-linked agammaglobulinemia (ORPHA:47, very frequent); isolated growth hormone deficiency type III (OMIM:307200, 4/4)
- PISD (phosphatidylserine decarboxylase): Liberfarb syndrome (OMIM:618889)
- SDR9C7: Congenital ichthyosiform erythroderma (ORPHA:79394, occasional)
- CIT: Autosomal recessive primary microcephaly (ORPHA:2512, very frequent); microcephaly 17, primary, autosomal recessive (OMIM:617090)
- CEP295: Seckel syndrome (ORPHA:808, very frequent); Seckel syndrome 11 (OMIM:620767, 3/4)
- DYNC2LI1 (dynein cytoplasmic 2 light intermediate chain 1): short-rib thoracic dysplasia 15 with polydactyly (OMIM:617088); Jeune syndrome (ORPHA:474, occasional)
- H3-3B: Bryant-Li-Bhoj neurodevelopmental syndrome 2 (OMIM:619721, 4/13)
- PRPS1: X-linked intellectual disability-limb spasticity-retinal dystrophy-arginine vasopressin deficiency (ORPHA:423479, frequent); phosphoribosylpyrophosphate synthetase superactivity (OMIM:300661, 2/2)
- COXFA4: mitochondrial complex IV deficiency, nuclear type 21 (OMIM:619065)
- IL11RA: craniosynostosis and dental anomalies (OMIM:614188, 1/3)
- SHPK: Isolated sedoheptulokinase deficiency (ORPHA:440713, frequent)
- HK1: neurodevelopmental disorder with visual defects and brain anomalies (OMIM:618547, 2/7)
- PHF6: Borjeson-Forssman-Lehmann syndrome (ORPHA:127, occasional); Borjeson-Forssman-Lehmann syndrome (OMIM:301900)
- ERCC8: Cockayne syndrome type 1 (OMIM:216400, 10/10)
- AFF3: KINSSHIP syndrome (OMIM:619297, 3/18)
- SAMHD1: Aicardi-Goutières syndrome (ORPHA:51, frequent)
- BCOR: Microphthalmia, Lenz type (ORPHA:568, frequent); microphthalmia, syndromic 2 (OMIM:300166)
- DMXL2: polyendocrine-polyneuropathy syndrome (OMIM:616113, 3/3)
- LMBR1: Tibial hemimelia-polysyndactyly-triphalangeal thumb syndrome (ORPHA:988, very frequent)
- SRSF1: neurodevelopmental disorder with dysmorphic facies and behavioral abnormalities (OMIM:620489, 3/17)
- GNPAT: rhizomelic chondrodysplasia punctata type 2 (OMIM:222765, 1/1)
- NXN: robinow syndrome, autosomal recessive 2 (OMIM:618529, 1/3)
- TMEM53: craniotubular dysplasia, Ikegawa type (OMIM:619727, 5/5)
- TM2D3: neurocardiorenal malformation syndrome (OMIM:621379, 2/4)
- ADAMTS2: Ehlers-Danlos syndrome, dermatosparaxis type (OMIM:225410)
- SUMF1: Multiple sulfatase deficiency (ORPHA:585, frequent); mucosulfatidosis (OMIM:272200)
- RNU4ATAC: Lowry-Wood syndrome (ORPHA:1824, very frequent); Roifman syndrome (ORPHA:353298, frequent); Lowry-Wood syndrome (OMIM:226960, 3/3); 1 more
- WDR73 (WD repeat domain 73): Galloway-Mowat syndrome (ORPHA:2065, frequent); Galloway-Mowat syndrome 1 (OMIM:251300)
- KANSL1 (KAT8 regulatory NSL complex subunit 1): Koolen-de Vries syndrome (OMIM:610443, 4/22)
- NUP133: Galloway-Mowat syndrome (ORPHA:2065, frequent)
- GLI1: polydactyly, postaxial, type A8 (OMIM:618123, 3/10)
- CDK10: Al Kaissi syndrome (OMIM:617694, 8/9)
- PCNA: ataxia-telangiectasia-like disorder 2 (OMIM:615919, 4/4); PCNA-related progressive neurodegenerative photosensitivity syndrome (ORPHA:438134, frequent)
- TERC: Hoyeraal-Hreidarsson syndrome (ORPHA:3322, very frequent); Dyskeratosis congenita (ORPHA:1775, frequent)
- MT-CO3: MELAS (ORPHA:550, frequent)
- FBXO28: Non-specific early-onset epileptic encephalopathy (ORPHA:442835, occasional)

Identifier: HP:0004322
Synonyms: Decreased body height; Height less than 3rd percentile; Small stature; Stature below 3rd percentile
Parent terms: is a Abnormality of body height; is a Growth delay
Child terms with annotated genes: Pituitary dwarfism (10); Disproportionate short stature (144); Proportionate short stature (158); Birth length less than 3rd percentile (16)
